Organism: Homo sapiens
Source: DisGeNET, all sources
Class: Neoplastic Process

Score 0.1 to 0.3 (2):
- CDKN2A (cyclin dependent kinase inhibitor 2A)
- TP53 (tumor protein p53)

Score below 0.1, mostly text-mined (27):
- LINC01191 (long independently transcribed non-coding RNA 1191)
- H3P10 (H3 histone pseudogene 10)
- PDXP (pyridoxal phosphatase)
- MIB1 (MIB E3 ubiquitin protein ligase 1)
- AKT1 (AKT serine/threonine kinase 1)
- CCND1 (cyclin D1)
- CCNA2 (cyclin A2)
- CCNB1 (cyclin B1)
- CD68 (CD68 molecule)
- FLG (filaggrin)
- GATA3 (GATA binding protein 3)
- HLA-DRB1 (major histocompatibility complex, class II, DR beta 1)
- IRF6 (interferon regulatory factor 6)
- KRT10 (keratin 10)
- MKI67 (marker of proliferation Ki-67)
- MMUT (methylmalonyl-CoA mutase)
- PIK3CA (phosphatidylinositol-4,5-bisphosphate 3-kinase catalytic subunit alpha)
- S100A1 (S100 calcium binding protein A1)
- S100B (S100 calcium binding protein B)
- SH3GL2 (SH3 domain containing GRB2 like 2, endophilin A1)
- SEC62 (SEC62 preprotein translocation factor)
- ARHGEF1 (Rho guanine nucleotide exchange factor 1)
- SEC14L2 (SEC14 like lipid binding 2)
- CD274 (CD274 molecule)
- MIR93 (microRNA 93)
- MIR425 (microRNA 425)
- PERCC1 (proline and glutamate rich with coiled coil 1)

Disease: Vulval intraepithelial neoplasia
UMLS: C0346210
